cell division slow
Caenorhabditis elegans, WormBase phenotype annotations

Any variation that delays the physical partitioning and separation of a cell into daughter cells compared to control.

Identifier: WBPhenotype:0000363
Parent terms: is a retarded heterochronic variations; is a cell division variant

Genes whose perturbation gives this phenotype (17):
- emb-25: (allele) WB:WBVar00145378
- emb-8 (NADPH--cytochrome P450 reductase): (allele) WB:WBVar00087774
- imb-1 (Importin N-terminal domain-containing protein): (RNAi) WBPaper00005637
- ran-2 (Ran GTPase-activating protein 2): (RNAi) WBPaper00005637
- tyms-1 (Thymidylate synthase): (allele) WB:WBVar00087771
- npp-9 (Nuclear Pore complex Protein): (RNAi) WBPaper00005637
- emb-7: (allele) WB:WBVar00087772
- ima-2 (Importin subunit alpha-2): (RNAi) WBPaper00005637
- mel-30: (allele) WB:WBVar00144884
- abtm-1 (ABC transmembrane type-1 domain-containing protein;Iron-sulfur clusters transporter ABCB7, mitochondrial): (RNAi) WBPaper00038292
- ran-1 (GTP-binding nuclear protein ran-1): (RNAi) WBPaper00005637
- emb-13: (allele) WB:WBVar00145355
- ran-3 (Regulator of chromosome condensation): (RNAi) WBPaper00005637
- emb-4 (AAA_12 domain-containing protein;DNA2/NAM7 helicase-like C-terminal domain-containing protein;Intron-binding protein aquarius): (allele) WB:WBVar00087767
- cdc-25.2 (M-phase inducer phosphatase;M-phase inducer phosphatase cdc-25.2): (allele) WB:WBVar00145383
- emb-5 (Suppressor of Ty 6 homolog): (allele) WB:WBVar00087768
- emb-2: (allele) WB:WBVar00087765
